# ZNF32 (zinc finger protein 32)

Organism: Homo sapiens
Source: ChEA3 tissue library, lymphatic
Content: genes co-expressed with the factor in samples of this tissue

Co-expressed genes (300):
AKTIP, MDP1, SNAPC5, ARL6IP4, ZNF232, RP11-6L6.2, AAMDC, TZMP1, PAIP2, MTLN, CDK3, SERGEF, RPS10, TMEM256, DHRS4, GABARAP, TMEM265, RP11-96C23.11, BBOF1, MYG1, TMEM191A, GPS2, SETMAR, INTS12, BMS1P3,
NSFL1C, C10orf143, AC092651.1, RP13-512J5.1, RP11-795F19.5, ATG101, RNF185, NUPR2, CBR3, RFPL3S, RP11-111F5.5, AC027612.6, ZDHHC4, RP11-108M9.5, RP11-756A22.7, OVCA2, CRADD, CSPG4P10, RP11-141C7.2, TMEM128, POM121L9P, AP003419.11, RP11-453E17.3, POLDIP2, SPNS1,
AGAP10P, ACSM5, NBDY, PPP1R2, VPS11, GS1-259H13.13, THTPA, OR7E47P, HCG22, FAM182B, RAB1B, ALG1L2, CHMP4A, ABHD16A, TDH, LRRC7, AC010547.9, SAPCD1, DEFB109D, RP13-33H18.1, FAM238A, CDIPTOSP, MIPEPP3, MED4, INHCAP,
NUDT7, CATSPERZ, ZBTB45P1, SSUH2, RP11-262H14.11, PGBD4P3, RNY4P13, RP5-937E21.8, SMIM2, RP11-27I1.4, TSSK1B, CWC15, GFOD3P, CARHSP1, RP11-89K11.1, C1QTNF9B, DLGAP2, FAM90A2P, TRPC5OS, RP11-303G3.6, RP11-763B22.3, CTD-2666L21.1, MATN1, MRPL46, HSFY2,
CTD-2547E10.6, BMS1P7, LA16C-306E5.2, CST13P, AC005779.2, SMURF2P1, RP3-461F17.3, PAGE2, GPR162, AARSD1, IFT70B, AC009120.3, SUGT1P1, RP11-73B2.6, E2F4, POLR1H, RP11-505K9.4, ALX3, SRA1, XX-FW81066F1.2, TUBA3C, KCTD11, TRGV1, RP1-172N19.1, NOL12,
RP11-402G3.5, CXorf51B, ERLEC1P1, ZFP90, ZNF415, RP11-343C2.9, CSPG4P5, SULT1A2, RP1-302G2.5, RP11-123K3.4, NR2E3, RPS21P4, AC068279.3, RP11-392E22.5, H2BC1, GLUD1P2, TRIM26BP, NBPF5P, PSPC1P1, HMGB3P20, ENPP7P1, PDZK1P1, NCOR1P1, MRPL35P3, C16orf82,
NEURL4, CTD-2313N18.7, NME2, RP11-402G3.3, AC097374.2, HCG27, GPN1, PFN1P4, RP11-382B18.5, AF011889.5, ADAM7, RP3-465N24.5, RP11-885B4.2, STRIP1, RAB3A, WASHC2EP, WASHC2FP, AGAP4, TUBA3E, ZNF518A, ARMH4, FIGNL2, PPP1R2B, AC004381.8, TSTD3P,
ZFTA, RP13-726E6.2, ST7, CCNQ, RP11-690I21.3, ATE1OSP, RP11-104G3.2, ACYP2, FAM236A, RP11-6B6.3, LSM1, BMS1P4, SYNJ2BP-COX16, MRPL36, RP11-23J9.6, ERICH6, PFN1P3, INCA1, PAGE2B, DEFB109B, RP11-697N18.3, ERVK3-1, RP11-903H12.5, CFAP99, CCDC179,
RP11-128B16.5, RP3-511B24.5, KIZ, RNASE11, TPTE, RPL23AP1, GARIN4, CAPN3, AC007875.2, RP11-322N21.2, RPL23AP53, RPL23AP87, RP11-343C2.7, GPR79P, RP11-407P15.1, RP4-614O4.11, RP11-1223D19.1, ANKRD18CP, AC096579.13, WEE2, ZNF705EP, CSPG4P11, PPP1R2P1, CTB-161M19.2, SCAMP1,
RP11-50E11.2, ZNF596, CD99P1, CCDC196, GCSHP5, RP11-55J15.2, RP11-106M3.2, RP11-369J21.13, ESRRAP2, RP11-84A14.6, AC016582.2, RP11-23J9.7, RP11-113C12.4, RAB28P5, LRRC77P, XXBAC-BPG32J3.20, RP11-295P9.13, RASA4DP, SULT1A3, PINK1, TAS2R1, AC010980.2, RP11-475I24.9, NT5DC1, THBS3,
RP11-15H20.8, MRPS31P4, METTL17, GFER, RP11-949J7.8, GNRHR, RP11-206L10.8, PGAM2, GAPDHS, BMS1, ADPRHL1, CH17-270A2.2, IDSP1, RP11-43F13.1, ERMAP, EEF1D, ZNF550, CEP164P1, TTC36, ULK4P2, CASP8AP2, AC093642.5, ANKRD20A5P, PARP4P3, RFX4,
TEX21P, TSGA10IP, SEC22B, PFN1P8, GCSHP3, FAM187A, RP11-69H7.2, RP11-77K12.5, ANOS2P, ZNF22, CCDC192, NPPA, NKX6-2, AC007228.8, DCP1A, C6orf47, ERVMER34-1, PIGBOS1, CBY1, FUT4, NPIPP1, RP11-346J10.2, PFN1P6, CTD-2649C14.1, AC092835.2
